PMC8168470-Table 5.xlsx-Casp-4 GSDMD up-GSE116347-spleenCT26
Homo sapiens, Enrichr library Rummagene signatures

Study: PMC8168470, GSE116347
Set type: gene sets mined from supplementary tables of open-access papers
Resource: https://rummagene.com/

Labelled up (29):
FGL2, ICAM1, ECM1, SRC, RO60, NCF4, CASP1, CENPE, LMNA, PSD3, PLEK, CD44, EEA1, GALM, CAPG, SCLY, LPXN, NRP1, LXN, CASP3, CSF1, ANXA2P2, ANXA4, LMNB1, ANXA2,
GSTO1, LRP1, NRP2, MMP9
